GO term: L-seryl-tRNA(Sec) kinase activity
Species: Sus scrofa
Database: Gene Ontology annotations
Description: Catalysis of the reaction: ATP + L-seryl-tRNA(Sec) = ADP + O-phospho-L-seryl-tRNA(Sec).
Identifier: GO:0043915
Synonyms: O-phosphoseryl-tRNA(Sec) kinase activity
Parent terms: is a kinase activity; is a phosphotransferase activity, alcohol group as acceptor; is a catalytic activity, acting on a tRNA
Aspect: molecular function
Evidence codes: IEA electronic annotation

Genes annotated directly (1):
- PSTK (phosphoseryl-tRNA kinase): enables, IEA
